Organism: Homo sapiens
Source: Harmonizome dataset DrugBank Drug Targets
Set type: drug
Association: protein-drug associations by manual literature curation
Measurement: association by literature curation

Genes (15):
ABCC1, ABCC2, ABCG2, ATP5F1A, ATP5F1B, ATP5F1C, HCK, HIBCH, PIK3CG, PIM1, SLC16A1, SLC16A7, SLCO2B1, STK17B, UGT3A1

Gene list: Quercetin
A pentahydroxyflavone having the five hydroxy groups placed at the 3-, 3'-, 4'-, 5- and 7-positions. (Chemical Entities of Biological Interest Ontology, CHEBI_16243)
Link: http://www.drugbank.ca/drugs/DB04216
